Lorneic acid A
Homo sapiens, DSigDB

Evidence: ChEMBL activity

Targets (1):
- PDE5A (phosphodiesterase 5A)
